Gene list: regulation of neuron differentiation
Species: Homo sapiens
Database: Harmonizome dataset GO Biological Process Annotations 2023
Description: Any process that modulates the frequency, rate or extent of neuron differentiation. (Gene Ontology, GO_0045664)
Link: http://amigo.geneontology.org/amigo/term/GO_0045664
Set type: biological process
Association: gene-biological process associations from curated gene annotations
Measurement: association by literature curation

Genes (80):
ADRA2B ADRA2C ALK ARHGEF2 ASCL1 ATOH1 BDNF BEND6 BIN1 BMP2 BMP7 BRINP2 BRINP3 CALR CASZ1 CDK5R1 CDK5RAP1 CDK5RAP2 CDK5RAP3 CNTN4 CPNE1 DISP3 DKK1 DLL1 DTX1
ECT2 EIF2AK4 FGFR1 GDPD5 GPRC5B HES1 HES5 HEY1 HEYL HOXD3 ID2 IMPACT KCTD11 LRRK2 LTK MED1 MEF2C MMD MMD2 MOSMO NBL1 NEUROD1 NEUROD2 NEUROG1 NGF
NKX2-5 NLGN1 NRCAM NREP NTF3 NTF4 PCP4 RELN REST RHOA RMP64 ROCK1 SIN3A SIX1 SIX3 SOX11 SOX2 SOX3 TCF3 TCF4 TIAM1 TRIM32 TUNAR VWC2 YWHAG
YWHAH ZC4H2 ZEB1 ZFHX2 ZFHX3
